# Effector Memory T Cell Blood Human

Organism: Homo sapiens
Source: Enrichr library CellMarker 2024
Set type: marker genes of a cell type
Resource: http://bio-bigdata.hrbmu.edu.cn/CellMarker/

Genes (12):
TIMP1 TNFRSF4 CD27 TNFSF13B IL7R CD8A LTB CD52 KLRB1 CCR7 GZMK CD4
